# GATAD2B (GATA zinc finger domain containing 2B)

Organism: Homo sapiens
Source: ChEA3, ARCHS4 co-expression library
Content: the 300 genes whose expression follows the factor's most closely across public RNA-seq samples

Co-expressed genes (300):
KMT2D, WNK1, ARID1A, SRRM2, SRCAP, EP300, CREBBP, KMT2A, POGZ, RPRD2, PRRC2B, HCFC1, SPEN, GSK3B, SP1, HUWE1, BAZ2A, HNRNPUL1, MTCL2, YLPM1, POM121, DDX17, PRR12, SETD5, TRRAP,
ZNF609, PRPF8, TCF20, HECTD4, SMG7, KAT6A, MED13L, PHF21A, PRRC2A, SMG1, RERE, UBR4, KMT2C, LARP1, TET3, PRRC2C, CBL, BPTF, SF1, RBM33, ZMIZ1, WAC, SYNGAP1, MEF2D, PBX2,
POM121C, RNF169, CPSF7, SMCR8, KMT2B, MLLT6, CLASP1, NCOA6, UBAP2L, KDM2A, KANSL1, MSI2, HIPK2, ATXN2L, SLC35E2B, LENG8, CHD3, ELK4, KDM3B, CDK12, AFF1, NR2C2, MARF1, PATL1, NSD1,
SETD1B, CIC, FOXK1, SEC16A, WDR26, RFX7, MARK2, CCNI, TNPO2, SLC12A6, ATN1, KIF21B, PACS1, PSMB1, SFPQ, ANKRD17, ARHGAP35, GSTO1, CELF1, FBRS, SKI, ADGRL1, SMARCC1, DDX6, RNF44,
SSH2, PAK2, TNRC6B, WDTC1, CNOT1, DICER1, USP34, HNRNPUL2, SF3A1, CDKN1B, CMIP, ZMIZ2, TLE3, MTRNR2L6, PRDM2, NFAT5, CASC3, FBRSL1, SMARCC2, ASXL2, NSD2, AKNA, ANKRD11, EP400, MED12,
KDM5C, NUFIP2, PIP5K1A, CRTC2, FNBP1, FAM168A, SREBF2, WDR82, BRWD3, MDC1, RAI1, INTS3, SETD1A, MED13, PLCG1, GSK3A, MYDGF, TRIM60P10Y, IGHD1-1, IGHD1-14, IGHD1-20, IGHD1-26, IGHD1-7, IGHD1OR15-1A, IGHD1OR15-1B,
IGHD2-21, IGHD4-11, IGHD4-17, IGHD4-23, IGHD4-4, IGHD4OR15-4A, IGHD4OR15-4B, IGHD5-12, IGHD5-18, IGHD5-24, IGHD5-5, IGHD5OR15-5A, IGHD5OR15-5B, IGHD6-13, IGHD6-19, IGHD6-25, IGHD6-6, IGHD7-27, IGHVIII-22-2, TRBD1, TRDD1, TRDD2, TRDD3, NMTRS-TGA3-1, ELOCP4,
TMEM131, WDFY3, ACIN1, IGHD3OR15-3A, IGHD3OR15-3B, NCOR2, TSPY21P, KRTAP5-14P, MACF1, NUP153, YWHAEP2, ELOCP13, KLF13, TSPY16P, ELOCP9, PPP1R9B, NIPBL, PLAGL2, CHD4, IQSEC1, FUS, DCAF7, POLR2A, HNRNPU, PRDX4,
MTND3P3, ARID1B, IGHD2OR15-2A, IGHD2OR15-2B, EIF6, ARHGEF2, CDY8P, ASH1L, ZBTB18, EIF4G3, GSE1, CNOT3, MIDN, ANP32A, SSBP3, DYRK1A, ARHGAP21, MAU2, BCOR, SUPT6H, PCBP2, IKZF1, FOXJ3, PHF2, BOD1L1,
TMEM147, MBD6, GIGYF1, SETD2, GNB1, KIF1B, TOMM5, STRN, DVL3, CHD8, PSMA7, AUTS2, ZC3H11A, CD63, TAOK1, MYL6, USP24, NFIC, ADAR, AKAP11, SEC61B, PRDX3, USF3, CNPY2, INPP4A,
SUGP2, SNRNP200, TAF15, XPO6, SERF2, PARK7, PRDX1, HNRNPA3, MSL1, BCORL1, ATRAID, SIK3, CCDC88C, UBE2R2, TAF1, TRIP12, KDM3A, AFF4, DYNLL2, PI4KA, ECHS1, PDE7A, IGKV2D-36, NUP210, BRD2,
ATP6V0E1, PPP3R1, TNRC18, MECP2, SFT2D2, UBN2, MTND3P20, GTF2I, USP7, YIF1A, OR5D16, UBR5, BCAP31, FAM193A, GPX4, BICRAL, AP2S1, LNPEP, ELOCP10, ELOCP34, ASXL1, DAD1, BAZ1B, PPIB, HIGD1A
